microRNA set: PCNT
Species: Homo sapiens
Database: miEAA, miRTarBase mature

microRNAs (19):
- hsa-miR-30e-5p
- hsa-miR-627-3p
- hsa-miR-155-5p
- hsa-miR-5584-5p
- hsa-miR-4668-5p
- hsa-miR-1238-3p
- hsa-miR-6124
- hsa-miR-30b-5p
- hsa-miR-26b-5p
- hsa-miR-484
- hsa-miR-670-3p
- hsa-miR-193b-3p
- hsa-miR-7-2-3p
- hsa-miR-3148
- hsa-miR-222-3p
- hsa-miR-615-3p
- hsa-miR-4762-5p
- hsa-miR-7-1-3p
- hsa-miR-30a-5p
